Opitutus terrae PB90-1: curated Gene Ontology annotations
Source: UniProt-GOA
Evidence codes: ISS sequence or structural similarity

serine-type endopeptidase activity (molecular function, GO:0004252)
- lexA (LexA repressor): enables, ISS

transaldolase activity (molecular function, GO:0004801)
- tal (Transaldolase): enables, ISS
